Transcription factor: XBP1 (X-box binding protein 1)
Species: Homo sapiens
Database: ChEA3 tissue library, brain
Content: genes co-expressed with the factor in samples of this tissue

Co-expressed genes (300):
SERPINH1, P4HB, PDIA4, PDIA3, TPT1, TRIB3, IGFBP2, CALR, SEC61A1, COL18A1, KDELR2, RCN1, ATF4, CKAP4, SHMT2, FKBP10, SLC1A5, SURF4, RPL18, SLC3A2, GARS1, YBX1, RPN1, RPS17, WLS,
GANAB, SND1, KDELR1, HDLBP, GALNT2, SLC39A7, RPL27, CFC1, SDC2, MEST, EIF4A1, RPL30, SPARC, RPS14, PPIB, CHAC1, TMED9, CANX, PPP1R14B, FSTL1, RPL8, RPL35, PFN1, RPS18, RPLP2,
RPL12, SCARF2, RPL19, PTBP1, AKIRIN1, RPL10A, PABPC1, SHC1, RPS9, RPL17, SESN2, TRIM28, PTK7, RPS4X, RPL37, TMED2, ODC1, RPS20, MCL1, PLTP, ATF5, PPDPF, HNRNPUL1, DAG1, TPM4,
EEF2, RPS23, WDR1, GNAI2, PCK2, RPS15, SLC7A5, CHPF, TRAM1, UBA52, PYCR1, MTHFD2, CEBPB, RPLP0, RPL29, RPS10, RPL11, HSP90B1, MGAT4B, RPS5, TNFRSF10B, DAP, VCP, MRC2, MDK,
EIF1, BTF3, PDIA6, LAMB2, EIF4EBP1, GNB2, PRDX4, SZRD1, RPL14, CD276, RPL4, RPL31, CD63, RPS16, COL5A1, LRRC59, RPLP1, GNS, KPNB1, RRBP1, SULF1, NECTIN2, APH1A, EEF1A1, CDKN1A,
PXDN, TXNDC5, SLC25A3, RHOC, CD99, RPL26, RALY, RPL35A, CLIC1, FOXA1, RPS2P5, TP53I13, FLNA, EEF1B2, RPL24, LMNB2, ZFAND3, TARS1, RPL13, TRAF4, TNFRSF1A, COL4A2, RPS11, RPL22, FLNB,
SERF2, RPS7, GRN, RPL28, SLC38A10, TUSC3, FLNC, TNFRSF12A, TKT, CFL1, COL1A2, RPL13A, YBX3, RCN2, RPS8, ISYNA1, MGAT1, COL5A2, LASP1, MYDGF, ITGB1, LAPTM4B, HDGF, RPL7A, RAD23B,
PPP4C, NPC2, ASNS, RBBP7, MANF, RPL18A, DDOST, NME2, SLC2A4RG, IGF2R, SERBP1, CHD4, YAP1, UBE2S, ERP29, GNG12, AGBL5, STK40, LRP10, AKT1, LMAN2, MPZL1, FOXP4, PHB2, RPL36,
CITED2, CCT4, KIRREL1, RPL6, CLPTM1L, TCEA1, CLIC4, RPS12, MSN, SSR3, RPSA, VIM, MUC5AC, SOCS3, GPX1, MLEC, PRMT1, TLN1, SNRPB, ADAMTSL1, TMED10, PDLIM7, EEF1G, DDIT4, SDF4,
SLC44A2, TSPAN4, PDE3A, SLC2A1, LAMP1, MAGED1, ARF1, RPL32, GJD3, PAPSS2, CELSR1, BMP1, PRKCSH, PAWR, CD151, SLC7A1, PGD, PLOD1, RPL39, CERS2, EIF4G1, FZD1, MARVELD1, TPH1, PERP,
MKNK2, TENM3, VASN, SHISA5, PCBP1, HMGN1, PSMD8, MYH9, SPTSSA, PTTG1IP, MYL12A, SEC61B, COL6A2, RPS2, RBM3, GATAD2A, TAGLN2, CNN2, ACTN1, FAU, CREB3L2, TCF3, RPL5, MMP14, BRI3,
HMGA1, COL4A5, MAN2B1, MOGS, MYL9, FSCN1, MYL6, RPL15, PRDX6, PGRMC1, SLC39A14, RPS24, MAPKAPK2, UNC119B, MYOF, ADAMTS15, GPX8, TMED7, EIF2S2, NAP1L1, EFEMP2, TNPO1, HNRNPK, CNOT12, FBN1
